# MP_ABNORMAL_CELL_PROLIFERATION

Organism: Mus musculus
Source: MSigDB 2026.2.Mm, Mammalian Phenotype Ontology

anomaly in the ability of a cell population to undergo expansion by cell division

Members (1228):
2310065F04Rik A1cf A4gnt Aatf Abcb5 Abi3bp Abl1 Acer1 Ackr4 Acp1 Actn2 Ada Adam17 Adamts7 Adra2b Aebp1 Agap2 Ager Agr2 Ahctf1 Ahnak Aifm2 Aire Aktip Aldh1b1
Aldh3a2 Alg2 Alms1 Ambra1 Ang Anxa1 Ap1m2 Apaf1 Apc Apex2 Appl1 Arb2a Arhgap1 Arhgdib Arhgef1 Arhgef6 Arid1b Arid2 Ascl1 Asxl1 Atf4 Atf6 Atm Atmin Atr
Axin2 B3gnt2 B3gnt6 Babam1 Babam2 Bag6 Bank1 Barx1 Bbs1 BC004004 Bcl10 Bcl2 Bcl2l1 Bcl2l11 Bcl3 Bcl6 Bcl6b Bclaf1 Bhlhe40 Bhlhe41 Birc2 Birc3 Birc6 Blnk Bloc1s2
Bmi1 Bmp10 Bmp8b Bmpr1a Bmpr1b Borcs6 Bptf Brca1 Brca2 Brd2 Brip1 Btg1 Btk Btla Btrc Bub1 Bub1b C1qbp C3 Cacfd1 Cacna1d Cacybp Cadm1 Calcrl Camk2a
Cant1 Card11 Card14 Carmil2 Casz1 Cav1 Cblb Cbx2 Cbx7 Ccdc134 Ccdc6 Ccdc80 Ccdc88b Ccl5 Ccn2 Ccn3 Ccnd3 Ccndbp1 Ccne1 Ccnf Ccr2 Ccr5 Ccr6 Cd151 Cd163
Cd19 Cd209a Cd209d Cd22 Cd226 Cd247 Cd274 Cd276 Cd28 Cd2ap Cd300c2 Cd34 Cd3g Cd4 Cd44 Cd48 Cd5 Cd59a Cd6 Cd72 Cd74 Cd79a Cd79b Cd80 Cd81
Cd83 Cd86 Cd8a Cdc20 Cdc25a Cdc45 Cdc73 Cdhr5 Cdk11b Cdk19 Cdk2 Cdk5rap2 Cdk5rap3 Cdk6 Cdkn1a Cdkn1b Cdkn2a Cdkn2b Cdon Cdx2 Cebpa Cebpb Cebpd Cend1 Cenpe
Cep135 Cep55 Cert1 Chd4 Chd7 Chek1 Chi3l1 Chmp1a Chordc1 Chrnb2 Chst14 Chst3 Chuk Cib1 Ciita Cilk1 Cimap2 Cirbp Cish Cit Cldn15 Cldn4 Clec1a Clec4a2 Clec4d
Clpp Clspn Cmah Cnr1 Cntf Col17a1 Col1a1 Col2a1 Col9a1 Colgalt1 Comp Copb2 Cops2 Cops5 Cops8 Coq7 Coro1a Cpeb3 Creb1 Crh Cripto Crlf2 Crmp1 Crtam Crybb2
Cspg4 Cst6 Ctc1 Cthrc1 Ctla4 Ctnnb1 Ctnnd1 Ctsl Cul4b Cux2 Cuzd1 Cx3cr1 Cxadr Cxcl10 Cybb Cyld Cyp2c23 Cyren Dab2 Dach1 Dagla Daglb Dapl1 Dapp1 Dazap1
Dbnl Dcbld2 Dck Dclre1a Dclre1c Dcun1d1 Ddr1 Ddr2 Ddx11 Ddx4 Dennd1a Dgat1 Dgcr8 Dgkz Dguok Dhps Diaph1 Dido1 Dkc1 Dlx5 Dmd Dmrt1 Dmrta2 Dnajc27 Dnm1l
Dnmt1 Dock8 Dok1 Dok3 Dot1l Dph1 Dsg2 Dstn Dtx1 Dusp1 Dusp10 Dusp14 Dusp22 Dusp4 Dusp5 Dync1h1 E2f1 E2f2 E2f3 Ecsit Ednrb Eef1e1 Efemp2 Egr2 Ehd4
Eif2ak2 Eif2s2 Eif2s3y Eif3e Eif5a Elf4 Eloa Elof1 Emg1 Eml1 En1 Enpp1 Enpp2 Entpd5 Ep300 Epcam Ephb6 Erap1 Ercc1 Ercc6l Erg Eri1 Espl1 Esr2 Esrp2
Ets1 Etv5 Eya1 Ezh2 F3 Faap100 Fads1 Fah Fam120b Fan1 Fancl Fas Fasl Fat4 Fblim1 Fbxo22 Fbxo4 Fcer1g Fcer2a Fdxr Fen1 Fendrr Ferd3l Fermt1 Fgf16
Fgf4 Fgf9 Fgfr1 Fgfr2 Fgfr3 Fgfrl1 Fgl2 Fhl2 Flg Fli1 Flvcr2 Fmr1 Fn1 Fndc3b Fntb Foxa3 Foxc1 Foxd3 Foxf1 Foxg1 Foxj3 Foxl2 Foxm1 Foxo3 Foxp3
Fpr2 Fshr Fxn Fyb1 Fyn Fzd9 Fzr1 G3bp1 G6pc2 Gabpb2 Gadd45a Gadd45b Gadd45gip1 Galnt1 Gap43 Gapt Gas2l3 Gas6 Gata4 Gata6 Gatm Gbe1 Gcgr Gclc Gclm
Gcm1 Gcn1 Gdnf Gdpd2 Gdpd5 Gfer Gfi1 Gfra3 Ggct Gimap5 Gins1 Gins4 Gipc1 Git1 Gja1 Gli2 Glrx Glrx3 Gmnn Gnai2 Gnb1 Gng5 Gnl3 Gnpnat1 Gpc6
Gpr132 Gpr174 Gpr37l1 Gpx1 Gramd4 Grap Grb2 Grhl3 Grm1 Gt(ROSA)26Sor Gtf2i Guca2a Gys1 H2-Ab1 H2-DMa H2ax Hand1 Hat1 Havcr2 Hcls1 Hdac2 Hdgfl2 Hecw2 Hells Hhip
Hhipl1 Hint1 Hipk2 Hipk3 Hltf Hmgn1 Hmox1 Hnf1a Hnrnpu Hopx Hoxb3os Hprt1 Hr Hrh1 Hsd11b1 Hsd17b12 Hsh2d Hspa5 Hspb1 Hspb7 Hspg2 Htatip2 Htr1b Htr2b Htt
Hus1 Icos Id1 Id2 Id3 Ifnb1 Ifng Ifngr1 Ift27 Igf2 Igf2bp1 Igfbp7 Igha Ighm Ihh Ikzf1 Ikzf3 Ikzf4 Il10 Il15ra Il17a Il17c Il17f Il1r1 Il2
Il20rb Il21r Il23a Il27ra Il2rb Il2rg Il31ra Il4ra Il5ra Il6 Il6ra Il6st Il7r Impdh1 Inca1 Ing1 Inha Insm1 Ip6k2 Irak4 Irf1 Irf2 Irf4 Irf6 Irs1
Irs2 Itga11 Itgad Itgal Itgam Itgax Itgb1 Itgb2 Itgb3 Itgb4 Itih5 Itk Itln1 Jak3 Jarid2 Jdp2 Jun Jund Kank4 Kat2a Kat8 Katna1 Katnb1 Kcna5 Kdf1
Kdm2a Kdm2b Kdm6b Kdm8 Kif14 Kif18a Kif20b Kif26a Kit Kitl Klf10 Klf5 Klf6 Kmt2a Kmt2c Knstrn Kras Krt16 Krt2 Krt7 Krt9 Ksr1 Lancl1 Laptm5 Larp7
Lat Lat2 Lats1 Lats2 Lbr Lck Lcp2 Lep Lepr Lgals7 Lgals9 Lgr4 Lhx5 Lhx9 Lif Lig1 Lig4 Lims1 Lin9 Llgl1 Lmna Lmnb1 Lmnb2 Lmx1a Lrfn2
Lrig1 Lrrc8a Lrwd1 Ltb4r1 Ltf Lum Ly6a Ly86 Ly9 Ly96 Lyar Lyn Lztr1 Lzts1 Mad2l1 Mad2l1bp Mad2l2 Mag Magoh Magt1 Malt1 Map2k5 Map3k2 Map3k7 Map3k8
Map4k1 Map4k3 Mapk11 Mapk14 Mapk3 Mapk8 Mapk9 Mapt Marchf7 Mark2 Mast4 Matn3 Matn4 Mavs Max Mbd2 Mbp Mcm10 Mcm3 Mcm4 Mcm8 Mcm9 Mcph1 Mcrs1 Mdc1
Mdm2 Mdm4 Med1 Med28 Med31 Metap2 Mex3a Mfng Mgat3 Mif Mir139 Mir149 Mir184 Mir185 Mir34a Mis18a Misp Mks1 Mmachc Mmp13 Mmp14 Mmp19 Mmp9 Mocos Mog
Morf4l1 Mpi Mpz Mrps12 Mta2 Mtdh Mtnr1a Mtor Mtss1 Mtus1 Muc13 Muc2 Mus81 Mxi1 Mxra7 Myc Mycn Myd88 Myf5 Myh10 Myh11 Myt1l Naca Nap1l1 Nbn
Ncam2 Ncapg2 Nckap1l Ncoa3 Ncoa4 Ncoa5 Ncoa6 Ncor2 Ndfip1 Ndrg2 Neat1 Nedd4 Neil3 Neurog2 Nfat5 Nfe2l2 Nfkb1 Nfkb2 Nfkbia Nfkbid Niban3 Nkx2-3 Nkx2-5 Nkx3-1 Nkx3-2
Nlrp3 Nlrp6 Nol3 Nono Nos2 Nos3 Nostrin Notch2 Notch3 Npffr2 Npm1 Nr0b1 Nr1h2 Nr1h4 Nr1i2 Nr2e1 Nr4a1 Nrarp Nrf1 Nrip1 Nrp2 Ntan1 Ntn4 Ntrk2 Nudt7
Nup98 Nupr1 Nxf2 Oas2 Ociad1 Oga Oprm1 Otud7b P2rx2 Pa2g4 Pak1ip1 Pak2 Pak4 Palb2 Pald1 Paqr3 Parg Parp1 Parp14 Patz1 Pawr Pax1 Pax3 Pax6 Paxip1
Pbx1 Pcbp4 Pcsk2 Pdcd1 Pdcd1lg2 Pdgfra Pdgfrb Pds5b Peli1 Pelo Per2 Pgap3 Pgp Pgr Phc2 Phf14 Phf19 Phf8 Phox2b Pik3ap1 Pik3c3 Pik3ca Pik3cb Pik3cd Pik3cg
Pik3r1 Pim2 Pin1 Pip Pip4k2c Pirb Pkd1 Pkd2 Pkhd1 Pkn1 Pkn2 Pkp1 Pkp3 Plau Plcg2 Plcl2 Plg Plrg1 Plxnb2 Pml Pmp22 Pnkp Pnp Polb Pold1
Pold3 Pole4 Polm Pomc Pomgnt1 Pot1a Pou2af1 Pou3f3 Ppard Pparg Ppm1d Ppp1r13l Ppp3ca Ppp3cb Ppp5c Pramel1 Pramel13 Prdm11 Prdx1 Prkab1 Prkcb Prkcd Prkce Prkch Prkcq
Prkdc Prlr Prmt5 Prmt6 Prnp Prox1 Prpf19 Prpf40b Psen1 Psmb10 Psmb11 Psmd4 Psme3 Ptbp1 Pten Ptger4 Ptges3 Pthlh Ptk2 Ptma Ptp4a2 Ptpmt1 Ptpn11 Ptpn22 Ptpn6
Ptpn9 Ptprc Ptprcap Ptprf Pttg1 Pura Pxdn Pygo2 R3hdml Rab10 Rac2 Rad50 Rad51 Rad54l2 Raf1 Rag1 Rag2 Ranbp1 Ranbp9 Rangrf Rap1a Rapgef2 Rarres1 Rasgrp1 Rassf5
Rassf9 Rb1 Rbfox3 Rbl1 Rbl2 Rbm3 Rbp4 Rbpj Rbx1 Rc3h1 Rcan1 Recql Recql4 Reg2 Rel Rela Relb Relt Ret Rgcc Rgs2 Rheb Rhog Rhoh Rictor
Rif1 Ripk2 Ripply3 Rnaseh2b Rnf128 Rnf149 Rnf19a Rnf7 Rnf8 Robo1 Rora Rpa1 Rpl27a Rpl29 Rpl39l Rps12 Rptor Rragc Rras2 Rreb1 Rrm2b Runx2 Runx3 Ruvbl1 Rxra
S1pr2 Sac3d1 Sall4 Samsn1 Sash3 Satb1 Sav1 Sbds Sbno1 Scube2 Sdc1 Sdc2 Sec61a1 Sel1l Selenok Sell Sema4d Serpina3g Serpinb5 Serpine2 Sertad2 Sesn1 Sesn2 Setdb1 Sf3b4
Sfn Sgpp1 Sgpp2 Sh2b3 Sh2d1a Sh2d2a Sh3bp2 Sh3pxd2b Sharpin Shh Shmt2 Shroom3 Sigirr Siglech Sirt2 Sirt6 Sit1 Six1 Skap1 Skap2 Ski Skil Skor2 Skp2 Slc18a1
Slc20a1 Slc24a3 Slc26a2 Slc26a3 Slc27a4 Slc30a2 Slc35e1 Slc38a4 Slc39a14 Slc39a8 Slc6a4 Slc6a8 Slc7a11 Slc8a1 Slfn2 Slk Slpi Slurp1 Slurp2 Smad3 Smad4 Smad7 Smarca1 Smarca5 Smarcal1
Smarcb1 Smarcd3 Smg1 Smg6 Snrnp40 Sod1 Sos1 Sostdc1 Sox11 Sox13 Sp2 Sp9 Spi1 Spib Spin4 Spn Sppl2a Sprn Sprtn Spta1 Sptan1 Sptbn1 Srsf5 Ssbp3 St3gal2
St6galnac2 St8sia1 Stag1 Stat3 Stat4 Stat5a Stat5b Stat6 Stip1 Stk17b Stk4 Stx2 Sucnr1 Sulf1 Sulf2 Sumo2 Suz12 Syk Tada3 Taf10 Taf4 Taf4b Tamalin Tank Tardbp
Tarm1 Tasp1 Tbc1d10c Tbx1 Tbx20 Tcf3 Tcf7l2 Tcof1 Tdo2 Ten1 Tent5c Terc Terf1 Tert Tespa1 Tex10 Tgfbr2 Tgfbr3 Tgif1 Thap11 Themis Thra Tiam1 Ticam1 Tifab
Tigar Tigit Timd4 Tincr Tirap Tjp2 Tln2 Tlr2 Tlr4 Tlr7 Tlr9 Tmem258 Tmpo Tnf Tnfrsf13b Tnfrsf13c Tnfrsf14 Tnfrsf18 Tnfrsf1a Tnfrsf1b Tnfrsf21 Tnfrsf4 Tnfrsf9 Tnfsf13 Tnfsf13b
Tnfsf14 Tnfsf4 Tnip1 Tnni2 Tnni3k Tnrc6a Tns3 Tob1 Top1mt Top3a Topbp1 Topors Tpt1 Traf1 Traf5 Traf6 Traip Trap1 Trem2 Trim24 Trim30a Trim71 Trp53 Trp53bp1 Trp53bp2
Trp63 Trpv1 Tsc22d3 Tsg101 Tsn Tspan32 Tspyl5 Tuba1a Tubb2b Tubgcp4 Tulp3 Tusc2 Txn1 Txnip Txnrd1 Txnrd2 Tyrobp Ubc Ube2n Ube2o Ubr5 Uimc1 Unc93b1 Upf3b Urah
Usp11 Usp17lc Utf1 Vav1 Vav2 Vcl Vdr Vgll4 Vhl Vipr1 Vps25 Vrk1 Vsig4 Was Wasl Wdfy3 Wdhd1 Wdr13 Wdr4 Wdr62 Wee1 Wipf1 Wnt2 Wnt6 Wnt7b
Xbp1 Xrcc6 Ybx1 Ywhae Yy1 Zap70 Zbtb16 Zbtb17 Zbtb18 Zbtb32 Zbtb7c Zc3h12d Zc3h4 Zcchc8 Zeb1 Zfp24 Zfp296 Zfp36l1 Zfp423 Zfp574 Zfp750 Zfp768 Zfp830 Zfp949 Zfyve16
Zglp1 Zmiz1 Zpr1

Exact source: MP:0000350
